Organism: Homo sapiens
Source: Enrichr library Jensen COMPARTMENTS
Set type: proteins located in a subcellular compartment
Resource: http://compartments.jensenlab.org/

Genes (18):
EPHA4 TIMP4 CABP7 KIF5B SYBU PI4KB PCLO TIMP3 CALN1 EFNA3 ADCY10 BSN NCS1 SLC17A7 TIMP2 SLC32A1 UNC13B MMP14

Gene set: piccolo-bassoon transport vesicle
